Organism: Mus musculus (genes given as human orthologs)
Source: Harmonizome dataset MPO Gene-Phenotype Associations
Set type: phenotype
Association: gene-phenotype associations from phenotyping studies of knockout mice
Measurement: association by various assays depending on phenotype

Genes (18):
AIRE, APEX2, CBX2, CCR2, CD247, CHI3L1, COMMD3-BMI1, CRLF2, CTC1, CXCL10, MTOR, NTAN1, PRKCQ, TICAM1, TLR2, TLR7, TNFSF14, VDR

Gene list: decreased splenocyte proliferation
reduction in the expansion rate of a splenocyte cell population by cell division (Mammalian Phenotype Ontology, MP_0009335)
Link: http://www.informatics.jax.org/searches/Phat.cgi?id=MP:0009335
